# nucleus accumbens development

Organism: Homo sapiens
Source: Harmonizome dataset GO Biological Process Annotations 2015
Set type: biological process

The progression of the nucleus accumbens over time from its initial formation until its mature state. The nucleus accumbens is a collection of pleomorphic cells in the caudal part of the anterior horn of the lateral ventricle, in the region of the olfactory tubercle, lying between the head of the caudate nucleus and the anterior perforated substance. It is part of the ventral striatum, a composite structure considered part of the basal ganglia. (Gene Ontology, GO_0021768)

Genes (1):
ALDH1A3

Link: http://amigo.geneontology.org/amigo/term/GO:0021768
